mir221
Homo sapiens, Harmonizome dataset GeneRIF Biological Term Annotations

Set type: biological term
Association: gene-biological term associations from literature-supported statements describing functions of genes
Measurement: association by literature curation

Genes (60):
ERBB2, RNF123, ESR1, CDKN1B, ZBTB16, MIR20A, MIR133A1, MIR223, MIR181B1, SNAI2, SOCS1, IRF2, KRAS, MIR21, MIR29B1, PTEN, MIR200C, MBD2, MIR128-2, MIR146B, MIR222, MIR23A, DIRAS3, NTRK1, MIR106B,
HECTD2, ICAM1, MIR142, MIR205, MIR221, NUCLEOLIN, IFNG, MDM2, CDKN1C, RAB1A, KIT, CDKN1A, NGF, STAT3, MIRLET7G, SOCS3, MIR139, PAK1, THRB, MIR224, MIR27A, TP53, MET, NFKB1, MIR155,
PNPT1, HMGB1, PTPRM, MIR199B, SND1, MIR130A, FMR1, SIRT1, MIR7-1, RECK
